Phenotype: prolactin secreting cell development
Species: Danio rerio
Database: ZFIN single-gene phenotypes, by affected structure or process
Description: The process whose specific outcome is the progression of a prolactin secreting cell over time, from its formation to the mature structure. A prolactin secreting cell is an acidophilic cell of the anterior pituitary that produces prolactin.
Identifier: GO:0060132
Synonyms: epsilon-acidophil development; lactotrope development; lactotroph development; lactotropic cell development; mammotrope development; mammotroph development
Parent terms: is a cell development; part of prolactin secreting cell differentiation
Aspect: biological process

Genes whose perturbation gives this phenotype (1):
- dmrta2 (DMRT like family A2): (decreased process quality) WT + MO2-dmrta2 + MO3-dmrta2 ZDB-PUB-141210-10
